MP:0000189 hypoglycemia
Mus musculus, Enrichr library MGI Mammalian Phenotype 2017

Set type: genes associated with a phenotype

Genes (91):
- Myo5b (myosin VB)
- Atp8a2 (ATPase, aminophospholipid transporter-like, class I, type 8A, member 2)
- Mark3 (MAP/microtubule affinity regulating kinase 3)
- Lepr (leptin receptor)
- St3gal5 (ST3 beta-galactoside alpha-2,3-sialyltransferase 5)
- Abcg1 (ATP binding cassette subfamily G member 1)
- Dgat2 (diacylglycerol O-acyltransferase 2)
- Abcc9 (ATP-binding cassette, sub-family C member 9)
- Gpc3 (glypican 3)
- Klf15 (Kruppel-like transcription factor 15)
- Slc52a3 (solute carrier protein family 52, member 3)
- Gga1 (golgi associated, gamma adaptin ear containing, ARF binding protein 1)
- Agl (amylo-1,6-glucosidase, 4-alpha-glucanotransferase)
- Hmgb1 (high mobility group box 1)
- Phox2a (paired-like homeobox 2a)
- Cebpa (CCAAT/enhancer binding protein alpha)
- Bag3 (BCL2-associated athanogene 3)
- Eif4ebp1 (eukaryotic translation initiation factor 4E binding protein 1)
- Fabp4 (fatty acid binding protein 4, adipocyte)
- Vipr1 (vasoactive intestinal peptide receptor 1)
- Ptf1a (pancreas specific transcription factor, 1a)
- Abcc8 (ATP-binding cassette, sub-family C member 8)
- Lep (leptin)
- Adcyap1 (adenylate cyclase activating polypeptide 1)
- Pcsk1 (proprotein convertase subtilisin/kexin type 1)
- Adra2a (adrenergic receptor, alpha 2a)
- Mbd5 (methyl-CpG binding domain protein 5)
- Epm2a (epilepsy, progressive myoclonic epilepsy, type 2 gene alpha)
- Scg5 (secretogranin V)
- Kcnj11 (potassium inwardly rectifying channel, subfamily J, member 11)
- Gga2 (golgi associated, gamma adaptin ear containing, ARF binding protein 2)
- Gck (glucokinase)
- Pik3r1 (phosphoinositide-3-kinase regulatory subunit 1)
- Acss1 (acyl-CoA synthetase short-chain family member 1)
- Mc2r (melanocortin 2 receptor)
- Tbx19 (T-box 19)
- Fah (fumarylacetoacetate hydrolase)
- Hltf (helicase-like transcription factor)
- Hells (helicase, lymphoid specific)
- Foxa1 (forkhead box A1)
- Slc22a5 (solute carrier family 22 (organic cation transporter), member 5)
- Ghr (growth hormone receptor)
- Socs7 (suppressor of cytokine signaling 7)
- Dnajb9 (DnaJ heat shock protein family (Hsp40) member B9)
- Mark2 (MAP/microtubule affinity regulating kinase 2)
- Traf3 (TNF receptor-associated factor 3)
- Acads (acyl-Coenzyme A dehydrogenase, short chain)
- Kl (klotho)
- Wwox (WW domain-containing oxidoreductase)
- Oxct1 (3-oxoacid CoA transferase 1)
- Fgf23 (fibroblast growth factor 23)
- Aqp7 (aquaporin 7)
- Arx (aristaless related homeobox)
- Tcf7l2 (transcription factor 7 like 2, T cell specific, HMG box)
- Ubr1 (ubiquitin protein ligase E3 component n-recognin 1)
- Ppara (peroxisome proliferator activated receptor alpha)
- Twist2 (twist basic helix-loop-helix transcription factor 2)
- Inhba (inhibin beta-A)
- Nfe2l2 (nuclear factor, erythroid derived 2, like 2)
- Entpd5 (ectonucleoside triphosphate diphosphohydrolase 5)
- Lmna (lamin A)
- Slc25a13 (solute carrier family 25 (mitochondrial carrier, adenine nucleotide translocator), member 13)
- Acacb (acetyl-Coenzyme A carboxylase beta)
- Sirt6 (sirtuin 6)
- Jak1 (Janus kinase 1)
- Ppard (peroxisome proliferator activator receptor delta)
- Fgf21 (fibroblast growth factor 21)
- Acadvl (acyl-Coenzyme A dehydrogenase, very long chain)
- Fabp3 (fatty acid binding protein 3, muscle and heart)
- Gcgr (glucagon receptor)
- Gk (glycerol kinase)
- Ppargc1a (peroxisome proliferative activated receptor, gamma, coactivator 1 alpha)
- Eif2s1 (eukaryotic translation initiation factor 2, subunit 1 alpha)
- Slc37a4 (solute carrier family 37 (glucose-6-phosphate transporter), member 4)
- Inppl1 (inositol polyphosphate phosphatase-like 1)
- Tnks (tankyrase, TRF1-interacting ankyrin-related ADP-ribose polymerase)
- Phip (pleckstrin homology domain interacting protein)
- Avpr2 (arginine vasopressin receptor 2)
- Hadha (hydroxyacyl-CoA dehydrogenase trifunctional multienzyme complex subunit alpha)
- Kcnb1 (potassium voltage gated channel, Shab-related subfamily, member 1)
- Mgat2 (mannoside acetylglucosaminyltransferase 2)
- Cpe (carboxypeptidase E)
- Pck1 (phosphoenolpyruvate carboxykinase 1, cytosolic)
- G6pc1 (glucose-6-phosphatase catalytic subunit 1)
- Fgfr2 (fibroblast growth factor receptor 2)
- Txnip (thioredoxin interacting protein)
- Zbtb20 (zinc finger and BTB domain containing 20)
- Rraga (Ras-related GTP binding A)
- Gga3 (golgi associated, gamma adaptin ear containing, ARF binding protein 3)
- Acadl (acyl-Coenzyme A dehydrogenase, long-chain)
- Men1 (multiple endocrine neoplasia 1)
